TG(20:1(11Z)/22:5(4Z,7Z,10Z,13Z,16Z)/20:4(8Z,11Z,14Z,17Z))
Homo sapiens, Harmonizome dataset HMDB Metabolites of Enzymes

Link: http://www.hmdb.ca/metabolites/HMDB50732
Set type: metabolite
Association: protein-metabolite associations by manual literature curation
Measurement: association by literature curation

Genes (34):
APOA1 APOA4 APOA5 APOB APOC3 APOE CD36 CEL CES1 CETP CPT1A CPT1B CPT2 DGAT1 DGAT2 LIPA LIPC LIPE LIPF LIPG LPL MGLL MOGAT1 MOGAT2 MOGAT3
MTTP P4HB PLB1 PNLIP PNLIPRP1 PNLIPRP2 PNPLA3 PNPLA4 SLC27A1
